# PD231502

Organism: Homo sapiens
Source: Probes & Drugs

Targets (7):
- HPGD (15-hydroxyprostaglandin dehydrogenase): biochemical pActivity 5.5
- MEN1 (menin 1): biochemical pActivity 4.55
- HSD17B10 (hydroxysteroid 17-beta dehydrogenase 10): biochemical pActivity 4.5
- IMPA1 (inositol monophosphatase 1): biochemical pActivity 4.97
- KDM4E (lysine demethylase 4E): biochemical pActivity 6.2
- KMT2A (lysine methyltransferase 2A): biochemical pActivity 4.55
- ALDH1A1 (aldehyde dehydrogenase 1 family member A1): biochemical pActivity 5.45
